Organism: Aspergillus nidulans FGSC A4
Source: Gene Ontology annotations
Aspect: molecular function
Evidence codes: IBA biological aspect of ancestor; IEA electronic annotation

Genes annotated directly (4):
- ANIA_00695 (uncharacterized protein): enables, IBA
- ANIA_02147 (protein rrp5): enables, IEA
- ANIA_08724 (WW domain binding protein 11): enables, IBA
- ANIA_10712 (H/ACA ribonucleoprotein complex subunit GAR1/NAF1): enables, IBA; IEA

GO term: box H/ACA snoRNA binding
Binding to a box H/ACA small nucleolar RNA.
Identifier: GO:0034513
Parent terms: is a snoRNA binding
